Organism: Homo sapiens
Source: miEAA, NPInter mature

microRNAs (9):
hsa-miR-193b-3p, hsa-miR-379-3p, hsa-miR-3529-5p, hsa-miR-877-3p, hsa-miR-151b, hsa-miR-6884-5p, hsa-miR-485-3p, hsa-miR-151a-3p, hsa-miR-340-5p

microRNA set: PAM16
